Disease: aspirin-induced respiratory disease
Species: Saccharomyces cerevisiae S288C
Database: Alliance of Genome Resources disease annotations
Description: An intrinsic asthma that is characterized by severe and prolonged airway obstruction after the ingestion of aspirin or other non-steroidal anti-inflammatory drugs.
Identifier: DOID:0080822
Synonyms: AERD; aspirin exacerbated respiratory disease; aspirin-induced asthma; Aspirin Induced Asthmas; Aspirin Induced Asthma Syndrome; Aspirin-Induced Asthma Syndromes
Parent terms: is a drug allergy; is a intrinsic asthma
Evidence codes: IEA electronic annotation

Associated genes (4):
- SSA1 (Hsp70 family ATPase SSA1): implicated via orthology, IEA based on HSPA1B (Hsa)
- SSA2 (Hsp70 family chaperone SSA2): implicated via orthology, IEA based on HSPA1B (Hsa)
- SSA3 (Hsp70 family ATPase SSA3): implicated via orthology, IEA based on HSPA1B (Hsa)
- SSA4 (Hsp70 family chaperone SSA4): implicated via orthology, IEA based on HSPA1B (Hsa)
